Organism: Bos taurus
Source: Gene Ontology annotations
Aspect: molecular function
Evidence codes: IEA electronic annotation; ISS sequence or structural similarity

Genes annotated directly (1):
- HK1: enables, IEA; ISS

Genes annotated directly: enables, IEA (4):
- GCK (glucokinase)
- HK2
- HK3
- HKDC1

GO term: hexokinase activity
Catalysis of the reaction: ATP + D-hexose = ADP + D-hexose 6-phosphate.
Identifier: GO:0004396
Parent terms: is a phosphotransferase activity, alcohol group as acceptor; is a carbohydrate kinase activity
Child terms with annotated genes: glucokinase activity (5); fructokinase activity (3); mannokinase activity (2)
